Organism: Caenorhabditis elegans
Source: WormEnrichr library GO Biological Process GeneRIF
Set type: genes linked to the term through PubMed papers that mention both

Genes (27):
- acs-4 (long-chain-fatty-acid--CoA ligase)
- aip-1 (AN1-type domain-containing protein)
- ccpp-6 (Cytosolic carboxypeptidase 6)
- cdc-48.1 (Transitional endoplasmic reticulum ATPase homolog 1)
- cdc-48.2 (Transitional endoplasmic reticulum ATPase homolog 2)
- ced-3 (Cell death protein 3 subunit p17)
- ced-4 (Cell death protein 4)
- daf-16 (Forkhead box protein O)
- fahd-1 (Oxaloacetate tautomerase fahd-1, mitochondrial)
- fat-1 (Omega-3 fatty acid desaturase fat-1)
- fntb-1 (Protein farnesyltransferase subunit beta)
- him-4 (EGF-like domain-containing protein;Ig-like domain-containing protein)
- hpl-1 (Chromobox protein homolog hpl-1)
- hpl-2 (Chromobox protein homolog hpl-2)
- hse-5 (D-glucuronyl C5-epimerase)
- jamp-1 (JNK1/MAPK8-associated membrane protein homolog)
- klp-7 (Kinesin-like protein)
- lin-35 (Retinoblastoma-like protein homolog lin-35)
- mab-5 (Homeobox protein mab-5)
- mec-2 (Band 7 domain-containing protein;Mechanosensory protein 2)
- pept-1 (Peptide transporter family 1)
- rfl-1 (NEDD8-activating enzyme E1 catalytic subunit)
- rnf-5 (E3 ubiquitin ligase rnf-5;RING finger protein 5;RING-type E3 ubiquitin transferase)
- set-2 (Histone-lysine N-methyltransferase set-2)
- uba-1 (E1 ubiquitin-activating enzyme)
- ubr-4 (UBR-type domain-containing protein)
- unc-6 (Netrin unc-6)

Set: cellular protein modification process (GO:0006464)
